# mesothelial cell of visceral pleura, lung

Organism: Homo sapiens
Source: Human Reference Atlas ASCT+B tables
Organ: lung

Gene markers (6):
- COL1A2 (collagen type I alpha 2 chain)
- DCN (decorin)
- ITLN1 (intelectin 1)
- MFAP4 (microfibril associated protein 4)
- UPK3B (uroplakin 3B)
- WT1 (WT1 transcription factor)

Protein markers (1):
- WT1 (WT1 transcription factor)

Located in: visceral pleura
